Gene set: TCF7L2
Species: Homo sapiens
Database: Enrichr library Transcription Factor PPIs
Set type: proteins that physically interact with the named protein or belong to its complex

Genes (37):
- CEBPA (CCAAT enhancer binding protein alpha)
- CREBBP (CREB binding lysine acetyltransferase)
- CSNK2A1 (casein kinase 2 alpha 1)
- CSNK2A2 (casein kinase 2 alpha 2)
- CTBP1 (C-terminal binding protein 1)
- CTBP2 (C-terminal binding protein 2)
- CTNNB1 (catenin beta 1)
- DAXX (death domain associated protein)
- DAZAP2 (DAZ associated protein 2)
- ELAVL1 (ELAV like RNA binding protein 1)
- EP300 (EP300 lysine acetyltransferase)
- FBLN1 (fibulin 1)
- FOXM1 (forkhead box M1)
- HDAC1 (histone deacetylase 1)
- HDAC2 (histone deacetylase 2)
- HDAC4 (histone deacetylase 4)
- HIC1 (HIC ZBTB transcriptional repressor 1)
- HNF4A (hepatocyte nuclear factor 4 alpha)
- JUP (junction plakoglobin)
- MAD2L2 (mitotic arrest deficient 2 like 2)
- NLK (nemo like kinase)
- NR5A1 (nuclear receptor subfamily 5 group A member 1)
- PARP1 (poly(ADP-ribose) polymerase 1)
- PSEN1 (presenilin 1)
- PSMA3 (proteasome 20S subunit alpha 3)
- RUNX3 (RUNX family transcription factor 3)
- RUVBL1 (RuvB like AAA ATPase 1)
- SMAD4 (SMAD family member 4)
- SOX17 (SRY-box transcription factor 17)
- SUMO2 (small ubiquitin like modifier 2)
- TNIK (TRAF2 and NCK interacting kinase)
- TRAF1 (TNF receptor associated factor 1)
- UBC (ubiquitin C)
- UBE2I (ubiquitin conjugating enzyme E2 I)
- XRCC5 (X-ray repair cross complementing 5)
- XRCC6 (X-ray repair cross complementing 6)
- ZBTB33 (zinc finger and BTB domain containing 33)
